breast carcinoma in situ
Homo sapiens, Harmonizome dataset DISEASES Text-mining Gene-Disease Association Evidence Scores

Set type: disease
Association: gene-disease associations from automated text-mining of biomedical literature
Measurement: association by text-mining

Genes (283):
ERBB2 ESR1 PGR KRT5 TP53 EGFR S100A7 BRCA1 CDH1 KRT14 BRCA2 PDPN CCND1 KRT8 PPP3R1 ESR2 PIP TRAF4 IGHG3 IDH2 MYH11 IDH1 PTGS2 ANAPC13 AR
AAMP SCGB3A1 MUC1 EMSY PIK3CA TAF1C PRDM14 ECHDC1 SNX24 CDKN2A SULF2 KIAA1671 UPP2 NUDT2 MMP11 ADH6 SYP SULT1E1 PLAUR CD44 HGF CTSD GPRASP1 RASSF1 HBA2
HBA1 MIB1 SYTL5 CHMP3 CD24 DYNLRB2 RUVBL1 LRRC15 KLK10 S100Z CST6 ERBB3 MTDH ACSM1 MMP2 PLAU LARS1 BLID CD34 MAST2 SFN KDM2A KCNK12 PELP1 CLTCL1
VASH1 PLXNA3 VEGFA MET IGFBP7 MKI67 CHGA DOK4 RNF34 CASP14 MMP26 SEC14L2 S100A9 GATA3 MMP13 CD68 AKT1 CADM4 TMEM45A ADGRE2 SPRR1A TYMP DIRAS3 MMP9 APOD
PTEN NMT2 STS EFL1 HEATR6 CTNND1 NEK2 HMGN1 ERBB4 NOTCH1 ZNF217 RUNX3 ADAMTS16 ANXA1 PCNA SULF1 BCL2L11 WDR77 ELF3 CA9 DACT1 PGRMC2 AKAP4 NUSAP1 DEPDC1
RBBP7 SPAM1 CYP4F22 FGFR1 CDH13 CELSR1 NMU MIR21 MIR183 SLC12A2 TTL ADH5 TOP2A NRDC SLC2A1 VEGFD CCNK CCNI CCDC88A BCL9L ROBO1 NOTCH4 BIRC5 MIR145 MICB
CCNE1 CDK11A BACH1 MUC2 CAV1 ECI1 ACVR1C KRT7 PRKCI CCND2 TP63 GSTP1 CDC6 LGALS3 RAB27B ID4 FHIT TIMM13 ADAM9 COL11A1 ASPN MMP7 PSRC1 ANXA8 UPK1A
WASHC5 SFRP1 GPAT3 RAB11A MRC2 RACK1 HSD17B1 ID1 CBX7 MUC6 CXCR4 NCAM1 DLL4 CA12 TIMP1 VMP1 INPP4B ANO7L1 CDKN1B MIR98 ENO2 SLC19A3 TAP1 HIF1A TRIP10
MMP1 TGFB1 AKR1C3 KLHL21 STK25 JAG2 CIRBP WT1 HPSE VEGFC EPS8 TIMP4 PPP2R2B SDC1 SPARC S100A8 TBX1 MIR210 TMPRSS3 MIR185 PLXNA1 IGF2 CCAR2 RAB5A WWOX
TRIM27 FAM131C ARRB1 CDH4 ANGPTL2 FOXA1 NCOR2 DAP PDCD4 FSTL3 OPA1 TNFAIP6 PLEKHG5 RARB SIAH2 ANXA11 CD2BP2 DLEC1 HRAS IGF2R FOXM1 CDKN1A BIN2 ECT2 EIF3A
CDK4 BCL2 AKR1C4 S100P VWF VANGL1 MIRLET7D LINS1 GABRE LXN HNMT PABPC1 OXA1L HNRNPA1 NDUFS3 HSP90AA1 NDUFS4 PRLR CTNNB1 ANXA7 KRT1 NBPF10 STAT5A PTGER4 CBLIF
APPL1 ZNF135 KRT20 KLK3 PAK1 CCN5 BNIP3 NRIP1
